anterograde trans-synaptic signaling
Homo sapiens, Harmonizome dataset GO Biological Process Annotations 2023

Link: http://amigo.geneontology.org/amigo/term/GO_0098916
Set type: biological process
Association: gene-biological process associations from curated gene annotations
Measurement: association by literature curation

Genes (200):
AKAP5, AKAP9, AMPH, APBA1, APBA2, APBA3, APEX1, ASIC2, ATXN3, BSN, CACNA1A, CACNA1B, CACNA1E, CACNB1, CACNB2, CACNB3, CACNB4, CBLN1, CDK5, CHRM1, CHRM2, CHRM3, CHRM4, CHRM5, CHRNA1,
CHRNA10, CHRNA2, CHRNA3, CHRNA4, CHRNA5, CHRNA6, CHRNA9, CHRNB1, CHRNB2, CHRNB3, CHRNB4, CHRND, CHRNE, CHRNG, CNP, CORT, CPLX1, CRH, DBH, DHX8, DLG1, DLG2, DLG3, DLG4, DLGAP1,
DOC2A, DRD4, DRD5, DTNA, EXOC4, GABARAP, GABBR2, GABRB1, GABRB2, GABRB3, GABRD, GABRP, GABRQ, GABRR1, GABRR2, GABRR3, GAD1, GAD2, GALR3, GIPC1, GLRA1, GLRA2, GLRA3, GLRB, GPR176,
GRIA1, GRIA2, GRIK1, GRIK2, GRIK4, GRIN1, GRIN2A, GRIN2B, GRM2, GRM3, GRM4, GRM7, HCRT, HCRTR1, HCRTR2, HOMER1, HRH2, HRH3, HRH4, HTR1A, HTR1B, HTR1D, HTR1E, HTR1F, HTR2A,
HTR2B, HTR2C, HTR3A, HTR3B, HTR3C, HTR3D, HTR3E, HTR4, HTR5A, HTR6, HTR7, KCNA1, KCNC4, KCND2, KCNIP2, KCNK3, KCNMB1, KCNMB4, KCNN1, KCNQ2, KCNQ3, KIF5A, LPAR3, LRP6, MAPK1,
MBL2, MINK1, MPZ, MTNR1B, MYCBPAP, NLGN1, NLGN2, NLGN3, NLGN4X, NLGN4Y, NPBWR1, NPFF, NPTX1, NPTX2, NPY5R, NRXN1, NRXN2, NTSR1, OMP, OPRK1, PAFAH1B1, PCDHB10, PCDHB11, PCDHB13, PCDHB14,
PCDHB16, PCDHB2, PCDHB3, PCDHB4, PCDHB5, PCDHB6, PCDHB9, PDE7B, PDYN, PENK, PLP1, PMP22, PNOC, PTCHD1, RAPSN, RIT2, RPS6KA1, RPS6KA2, RPS6KA3, SCN2B, SDCBP, SLC12A4, SLC12A5, SLC12A6, SLC12A7,
SLC18A2, SLC18A3, SLC1A1, SLC1A2, SLC1A3, SLC1A6, SLC6A1, SLC6A2, SNAP25, SNCA, SNCB, SNCG, SPG11, SST, SYN1, SYN2, SYPL1, SYT1, SYT10, SYT5, UNC119, UNC13B, UNC13C, UTS2, ZACN
